Organism: Xenopus tropicalis
Source: Gene Ontology annotations
Aspect: cellular component
Evidence codes: IBA biological aspect of ancestor; IEA electronic annotation

Genes annotated directly (3):
- LOC100494953 (neural-cadherin): located in, IEA
- mtcl1 (microtubule crosslinking factor 1): is active in, IBA
- palm (paralemmin): located in, IEA

GO term: apicolateral plasma membrane
The apical end of the lateral plasma membrane of epithelial cells.
Identifier: GO:0016327
Synonyms: apical lateral plasma membrane
Parent terms: is a plasma membrane region
